# GLIS2 (GLIS family zinc finger 2)

Organism: Homo sapiens
Source: ChEA3 tissue library, skin
Content: genes co-expressed with the factor in samples of this tissue

Co-expressed genes (300):
EHD2, ZYX, MRC2, CYB5R3, VASN, CNTNAP1, CD248, MXRA8, MLLT1, MTSS2, NUMBL, SORBS3, CERCAM, TMEM184B, LOXL1, PCOLCE, IGFBP4, PODN, DMPK, TFE3, PIP5K1C, NFATC4, COL6A1, MYO1C, ADGRA2,
SYDE1, CSF1, SLC39A13, ABL1, EFEMP2, ZNF865, SCARF2, CTIF, CREB3L1, RAB3IL1, MYL9, CUEDC1, RIPOR1, ECE1, PDLIM7, PLBD2, MRGPRF, COL6A2, EMILIN1, A4GALT, LRP1, NUCB1, SCAMP4, RAB11FIP5, SIX5,
ADAM33, TWIST2, TRIM8, CLIP3, SDF4, GRINA, TMEM119, HSPB6, THY1, CD151, PEA15, MMP2, FBLN1, GNA12, ARHGEF25, ZNF358, LAMB2, PACS1, GJD3, FBLN2, PDGFRB, TNFRSF1A, CHPF, SSC5D, QSOX1,
ENG, AP2A1, TRIOBP, PTK7, GNAI2, ATN1, MAN2B2, LMF2, CLIP2, RTL8C, TP53I11, SOD3, RCN3, ZCCHC24, TGFB1I1, PRKACA, HIC1, JDP2, POFUT2, KANK2, PLPPR2, SELENON, GAS6, NLGN2, ZFAND3,
FAM20C, AEBP1, STC2, NDST1, SPEG, RRAS, PLXNB2, EVA1B, FBLN5, LRP10, MGAT1, COL1A1, ST6GALNAC6, CCDC92, ZBTB47, BCL9L, MAPKAPK2, BCAR1, COL8A2, AKT1S1, NFIX, FKBP10, CHPF2, NCOR2, FAM234A,
ADAMTS2, COL12A1, DAP, ERGIC1, SLC16A3, RRBP1, MEGF8, CPZ, SERPINH1, PPP1R18, PXDN, TGFB1, COL16A1, MAPK7, TNS2, PNPLA2, CEMIP, KIRREL1, SRC, SCYL1, CDC42EP1, RAB11B, PTMS, LRFN3, CTDSP2,
DLGAP4, NHERF2, RAB11FIP3, TMEM240, CD276, EVI5L, LASP1, CDIPT, PPP1R9B, RIN3, C1R, EHD1, AC234582.2, MXRA7, TSPAN4, LRP3, ARSA, CAMTA2, P4HB, TNFSF12, G6PD, RUSC2, BRI3, TMEM200B, EPAS1,
MYADM, SCAF1, HSPG2, PLOD1, IDUA, WIZ, CD81, MGAT4B, MGRN1, SAMD4B, CLEC11A, CDH11, SECTM1, P3H3, MAST2, MMP14, RFNG, PCGF2, TESK1, SLC38A10, BTBD2, PCDHGB7, FLOT1, B3GNT9, GNA11,
LZTS2, TNRC18, HDAC7, OSBPL5, PCDHGB5, RARA, TBKBP1, SMPD1, ZDHHC1, ADCY3, NID1, CAPZB, OAF, TEAD3, INF2, C11orf24, SLIT3, NPDC1, CIZ1, PKN1, MARVELD1, SHISA4, PTPN23, MBOAT7, RELA,
LAMP1, CCN1, PLD3, BMP1, COL1A2, TRAM2, SLC12A4, CAVIN1, PLXND1, ATP6V0CP3, DLG4, ANXA11, DAPK3, BIN1, MED16, RECK, TLN1, LIMK1, CTSA, CNOT3, EPN1, LMOD1, NAGLU, MAP2K2, ARHGDIA,
GAA, AFAP1, ISLR, ZC3H7B, TMEM214, ANPEP, ADGRD1, CDC42EP5, ARHGAP23, KCNK15, SLC39A7, GRN, ADD1, GPSM1, CIC, PARVA, TAF6, ZDHHC7, SLC38A12, CAPNS1, SLC1A7, EVC, ACTN1, COPZ2, TLE5,
PALM2AKAP2, CALHM2, CARM1, SEC61A1, DLST, HDLBP, DKK3, SKI, PGAP6, FLNA, RAB5C, SH3GL1, DRAM1, NFASC, UBXN6, PRAF2, ELK1, ADM, ADRA2A, LSS, SURF4, OSMR, LOX, PRRX2, CCDC102A
